RPE1-ss51
Homo sapiens, Enrichr library DepMap CRISPR GeneDependency CellLines 2023

Set type: genes whose CRISPR knockout reduces the fitness of a cancer cell line
Resource: https://depmap.org/

Genes (346):
POT1, PRAMEF18, HSPA14, NCKAP1, DNAJA1, CD2BP2, RHOT1, FRG2C, RNF168, FANCA, DDA1, SULT1A1, ATRX, SAP130, PTPN1, TMEM41B, TWF1, KIF2C, BECN1, EEFSEC, ARMC5, SFR1, ATXN2L, USE1, CA5A,
BRCA1, EHMT2, KRAS, CRYGD, SETD2, ERCC6L, DNLZ, ACSL3, SYNCRIP, WDR73, SSBP3, TSEN34, NSMCE2, TUSC2, FAF1, MSL1, CTBP2, NUP35, MT1X, PTTG1, RNASEH2A, PDCL, DPM2, TRIP13, FAM50A,
RCE1, PALB2, DROSHA, CTC1, MAPRE1, RSRC2, DDX31, RFC1, GCN1, TADA3, NIPBL, H2AC7, CCDC93, ITGA5, IMMT, USP17L13, ZNF285, QRICH1, ZNF322, ARPP19, MDM4, IWS1, MT2A, ZZZ3, AVEN,
EAF1, C3orf38, NUDT16L1, VPS52, BET1, CCP110, COG2, MBTD1, UFL1, TMSB10, PPM1G, TSR3, NDE1, ZNF236, MCMBP, TEDC1, FOXO3B, E2F3, OR6C6, POLE4, DNAJB6, KIF18B, MINDY2, ZC3H4, ARF1,
PYM1, NASP, TMEM230, SLC22A25, ACTR5, THAP5, ANKRD11, MED10, CDIN1, POLE3, SH3BP5L, SLC25A28, ELOA, PNKP, ITGB5, TRMT6, HNRNPA1L2, C2CD4D, BRCA2, INTS14, PPM1D, PARN, COXFA4, TLN1, ATP5MC2,
COIL, CAMLG, HSBP1, GMNN, C17orf58, VPS45, COMMD5, OR1E2, PUM1, FBLIM1, CMC1, PDCD5, KRTAP5-3, TERT, SAFB2, NACA2, CIRSR, ICMT, C1D, PTMS, PSMG1, USP1, CDC50A, TAF1D, PHF12,
HMGN1, SREK1, PRRC2A, SLC25A38, CTRB2, ACD, TUBD1, RGP1, UBA5, UBAP2L, TIPARP, EIF4H, ILK, POLQ, RBM34, FOXRED2, RNF181, RANBP3, UNC50, JMJD6, THAP12, SCNM1, ATP23, GNB1, EMC4,
TSLIG3B, JUN, TIPRL, XRCC2, PPP6R2, TUBE1, LSM12, C12orf56, MYSM1, RAD51B, RPL41, PSME3, CCDC121, CCDC137, FANCE, POC1A, FAAP100, TRIM61, HMGXB3, AKIRIN1, ADAM11, STARD7, KRT33A, KRTAP10-9, BARD1,
ZBTB9, EEF1AKMT3, WWTR1, PI4KB, SPATA31A7, CWC25, SNRNP48, ESCO2, PPME1, WDR48, UBE2T, HAPSTR1, TPM2, STRC, GOLGA8M, RBSN, KRTAP5-1, VCPIP1, TEAD1, ZNF593, C18ORF21, NME2, JMY, MIXL1, SHLD2,
ORC3, ARHGEF7, BRAT1, SPTSSA, DDX1, SELENOH, IL17D, C9orf78, ARPC2, MED19, DICER1, WDR89, UBIAD1, ADRM1, FANCI, PARP1, H2AC25, ANKRD17, ADH5, RFWD3, FANCL, NONO, PCNP, HUS1, POLR1G,
ZNF622, ADAT3, LLPH, BAZ1B, KRTAP12-4, C1QTNF4, XRCC4, NR2C2AP, PKN2, REV3L, VCL, BRIP1, ZNF24, SFTA2, DAXX, HJV, ZNF771, LDLR, ZFP36L1, PIK3R4, ELMO2, CCDC22, ICE2, TNPO1, RICTOR,
CEND1, PRDM10, UBR5, INTS15, RIC8A, BAP1, FOSL1, TAF4, COMMD8, RAB6A, COMMD3, ATAD5, COG4, RPP25L, TACC3, MRE11, MZT2B, SNX17, OR2T2, CHTF8, CNOT2, LRRC37A3, KRABD5, MED24, CRK,
SRSF9, DCTN1, APEX2, ZFAND3, BMF, CDS2, FERMT2, FANCF, YEATS2, NSUN5, PDE6G, H3-3B, CUL2, TSLIG2, MDM2, ZNRD2, H3-4, COP1, DRAP1, KLF16, ALG10B, ABHD17A, RHOA, CTDNEP1, SAFB,
ATMIN, PDS5A, ELOF1, VPS54, PXN, TEN1, VEZT, WASF2, UQCR11, POM121, MT1HL1, PTK2, SLC4A5, PRADC1, MXRA7, PSENEN, RTRAF, ANKRD54, ATXN7L3, SRRM2, CHTF18
